Organism: Homo sapiens
Source: Harmonizome dataset GO Biological Process Annotations 2015
Set type: biological process

Genes (2):
OSR1, AQP1

Gene list: metanephric glomerulus vasculature development
The biological process whose specific outcome is the progression of a metanephric glomerulus vasculature from an initial condition to its mature state. This process begins with the formation of the metanephric glomerulus vasculature and ends with the mature structure. The metanephric glomerulus vasculature is composed of the tubule structures that carry blood or lymph in the metanephric glomerulus. (Gene Ontology, GO_0072239)
Link: http://amigo.geneontology.org/amigo/term/GO:0072239
